# GO0032839 dendrite cytoplasm

Organism: Rattus norvegicus
Source: miEAA, miRWalk GO mature

microRNAs (2):
rno-miR-181a-5p, rno-miR-290
